Organism: Drosophila melanogaster
Source: Gene Ontology annotations
Aspect: biological process
Evidence codes: IMP mutant phenotype; NAS non-traceable author statement

Genes annotated directly (6):
- cuff (cutoff): involved in, IMP PMID:28420675
- Eaf (ELL-associated factor): involved in, NAS PMID:22195968
- Ice2 (Interacts with the C terminus of ELL 2): involved in, NAS PMID:22195968
- Su(Tpl) (Suppressor of Triplolethal): involved in, NAS PMID:22195968
- rhi (rhino): involved in, IMP PMID:28420675
- Ice1 (Interacts with the C terminus of ELL 1): involved in, NAS PMID:22195968

Complexes and other annotated entities (1):
- Little elongation complex: involved in, NAS PMID:22195968

GO term: positive regulation of snRNA transcription by RNA polymerase II
Any process that activates or increases the frequency, rate or extent of snRNA transcription mediated by RNA polymerase II.
Identifier: GO:1905382
Synonyms: positive regulation of snRNA transcription from Pol II promoter; positive regulation of snRNA transcription from RNA polymerase II promoter; up regulation of snRNA transcription from Pol II promoter; up regulation of snRNA transcription from RNA polymerase II promoter; up-regulation of snRNA transcription from Pol II promoter; up-regulation of snRNA transcription from RNA polymerase II promoter
Parent terms: is a positive regulation of transcription by RNA polymerase II; is a regulation of snRNA transcription by RNA polymerase II
Regulates: positively regulates snRNA transcription by RNA polymerase II
